Gene set: vif
Species: Homo sapiens
Database: Harmonizome dataset GeneRIF Biological Term Annotations
Set type: biological term
Association: gene-biological term associations from literature-supported statements describing functions of genes
Measurement: association by literature curation

Genes (26):
- APEX1 (apurinic/apyrimidinic endodeoxyribonuclease 1)
- APOBEC3A (apolipoprotein B mRNA editing enzyme catalytic subunit 3A)
- APOBEC3B (apolipoprotein B mRNA editing enzyme catalytic subunit 3B)
- APOBEC3C (apolipoprotein B mRNA editing enzyme catalytic subunit 3C)
- APOBEC3D (apolipoprotein B mRNA editing enzyme catalytic subunit 3D)
- APOBEC3F (apolipoprotein B mRNA editing enzyme catalytic subunit 3F)
- APOBEC3G (apolipoprotein B mRNA editing enzyme catalytic subunit 3G)
- APOBEC3H (apolipoprotein B mRNA editing enzyme catalytic subunit 3H)
- CBFB (core-binding factor subunit beta)
- CCNB1 (cyclin B1)
- CDK1 (cyclin dependent kinase 1)
- CUL5 (cullin 5)
- ELOB (elongin B)
- ELOC (elongin C)
- IFITM1 (interferon induced transmembrane protein 1)
- IFITM2 (interferon induced transmembrane protein 2)
- IFITM3 (interferon induced transmembrane protein 3)
- IRF3 (interferon regulatory factor 3)
- MDM2 (MDM2 proto-oncogene)
- RBX1 (ring-box 1)
- RNF216 (ring finger protein 216)
- RUNX1 (RUNX family transcription factor 1)
- SP140 (SP140 nuclear body protein)
- TP53 (tumor protein p53)
- UNG (uracil DNA glycosylase)
- VIM (vimentin)
